Disease: long QT syndrome 11
Species: Homo sapiens
Database: GenCC gene-disease validity submissions
Identifier: MONDO:0012738

Genes (1):
- AKAP9 (A-kinase anchoring protein 9): limited (autosomal dominant, Ambry Genetics); limited (autosomal dominant, Labcorp Genetics (formerly Invitae)) PMID:11799244 PMID:18093912
